Gene list: insomnia
Species: Homo sapiens
Database: Harmonizome dataset GeneRIF Biological Term Annotations
Description: Disorders characterized by impairment of the ability to initiate or maintain sleep. This may occur as a primary disorder or in association with another medical or psychiatric condition (Experimental Factor Ontology, EFO_0004698)
Set type: biological term
Association: gene-biological term associations from literature-supported statements describing functions of genes
Measurement: association by literature curation

Genes (19):
ADORA2A, AHR, AHRR, APOE, CLOCK, CRP, GABRB3, GHRL, HBA1, LEP, MAOA, MIR182, MTNR1A, OPRM1, PER3, PPARGC1A, PRNP, SLC6A4, TPH1
